Organism: Rattus norvegicus
Source: Reactome, Enrichment Map gene sets
Note: members projected from human orthologs

Genes (14):
- Pcna (proliferating cell nuclear antigen)
- Pola1 (DNA polymerase alpha 1, catalytic subunit)
- Pola2 (DNA polymerase alpha 2, accessory subunit)
- Pold1 (DNA polymerase delta 1, catalytic subunit)
- Pold2 (DNA polymerase delta 2, accessory subunit)
- Pold3 (DNA polymerase delta 3, accessory subunit)
- Pold4 (DNA polymerase delta 4, accessory subunit)
- Prim1 (DNA primase subunit 1)
- Prim2 (DNA primase subunit 2)
- Rfc1 (replication factor C subunit 1)
- Rfc2 (replication factor C subunit 2)
- Rfc3 (replication factor C subunit 3)
- Rfc4 (replication factor C subunit 4)
- Rfc5 (replication factor C subunit 5)

Pathway: Polymerase switching
Identifier: 10183705
